ZNF165 (zinc finger protein 165)
Homo sapiens, ChEA3, GTEx co-expression library

Content: the 300 genes whose expression follows the factor's most closely across GTEx samples

Co-expressed genes (300):
CCDC110, C11orf65, SUN3, SSMEM1, GK2, FAM186B, PPP1R36, DAB1-AS1, UBE2U, DEUP1, RNF148, EQTN, SPATA4, ROPN1B, PAPOLB, TTC29, C4orf17, CHCT1, BOD1L2, SPATA31G1, FAM217A, SPACA1, ADAD1, CALR3, SOX30,
SPATA17, CAGE1, MFSD6L, FTMT, LINC01304, ADAM29, TPD52L3, ADAM30, PGK2, CASC16, PRSS54, KCNU1, PABPC3, ASB17, PPP1R2B, PIH1D2, LYZL1, TSBP1, IGSF11-AS1, RGSL1, CCDC83, TMCO2, PDHA2, BRDT, ODF2,
ADAM32, LRRC18, EFCAB6, LYZL2, NT5C1B, RNF32, CFAP206, ROPN1, KLHL10, ACRV1, DDI1, TCP11, ZPBP, ZC3H11D, CT62, SPATA16, TEX55, TSACC, RGPD4-DT, AXDND1, SLCO6A1, SAXO1, BTG4, TBATA, AKAP3,
C1orf185, PLCZ1, TSGA13, LINC00635, LCA5L, COIL, LINC02901, CIMIP4, CDKN3, CCIN, SPATA31F1, HDGFL1, ROPN1L, ACTRT3, KIF2B, SPA17, TEX56P, CATSPERT, CNBD2, MROH2B, LINC01676, SPATS1, ZFAND4, ACRBP, GTSF1,
SLC9B1, TULP2, TRIML1, SPACA7, AGBL5, SMG7-AS1, CCDC89, MARCHF11, MIR663AHG, TSGA10, CFAP97D1, PDCL2, RPL10L, ERICH6, MCHR2-AS1, PMFBP1, CCDC62, ERICH2, MARCHF10, SMAD1-AS2, PHACTR2-AS1, LINC00927, F11-AS1, TBL2, LRRIQ3,
LARGE-AS1, CFAP184, RIBC2, CCT8L2, SUN5, TTC23L, TEKT3, PPM1G, MAEL, FAM221B, LRRC36, CPA5, TCP10L, SPACA4, GARIN1B, CCDC196, TMCO5A, CATSPERZ, MBD3L1, TSSK4, TEKT5, DRC10, SPATA46, CCDC185, C9orf153,
LINC00347, GTSF1L, PFN4, LDHC, PP2D1, LINC01553, GOT1L1, SEPTIN12, PHF7, CRISP2, CABYR, RPGRIP1, C9orf43, CSMD2-AS1, ADAM18, LYZL4, CCDC27, DDX20, LINC01095, CCDC42, UBQLN3, TTLL13, PWRN2, TEKTL1, IQUB,
LINC01539, PRKACG, SPMIP4, GALNTL5, IL13, LINC01191, RSPH6A, CCDC182, PPP3R2, ACR, ACTL7A, IQCM, HSF5, ANKRD7, FBXO25, TEX35, PRPS1L1, FAM170A, CCDC87, RFPL3S, FSCB, CCT6B, CIBAR1P2, CMTM2, LINC00301,
CEP295NL, YBX2, FNDC11, DYNLRB2, C12orf42, CCDC136, ZC3H14, DNAJC5B, GARIN2, TBC1D21, TMEM202, ACSBG2, CIMIP2A, C16orf96, TTLL5, BPIFA3, NUTM1, TEX38, INSL6, FBXO39, OR2H1, LINC00690, C1orf56, SPMAP2, FBXO24,
GSG1, SPATA19, LINC01744, CYLC2, ZNRF4, TMEM270, RNF113B, KIF9, CCER1, GK3, LINC02583, CAPZA3, PIPSL, ZC2HC1C, CFAP210, TTLL2, SPACA3, KDM4D, CATSPERD, TRIM36, LINC03156, CCDC158, C16orf90, CATSPER3, PRR30,
PEX5L-AS2, IZUMO2, LRRC74A, GARIN3, FANCD2OS, ANKEF1, FER1L5, GGN, GABRG3-AS1, FIMP1, C1orf94, SLIT2-IT1, MMEL1, LINC01760, UBL4B, PDZD9, TMEM225B, TXNDC2, SRRM5, PRSS55, ACTL7B, VWA3B, DSCR8, SPATA33, GAPDHS,
IQCF1, GKAP1, FNDC8, ABHD1, HMGB4, LEMD1, RNF133, SAXO5, TMEM210, SPAM1, CDIPTOSP, TEX51, ZBTB20-AS1, SPATA3-AS1, MISFA, STPG3, ODF1, CCDC54, TMPRSS12, WBP2NL, RBMXL2, DYDC1, RNASE11, SPMIP3, LINC01491
